microRNA set: negative regulation of myoblast proliferation (GO:2000818)
Species: Mus musculus
Database: miEAA, GO Annotations indirect mature

microRNAs (1):
- mmu-miR-182-5p
